entry of viral genome into host nucleus through nuclear pore complex via importin
Gallus gallus, Gene Ontology annotations

Viral penetration into the host nucleus where the viral genome passes through the nuclear pore complex (NPC) using the cellular importin transport machinery.

Identifier: GO:0075506
Synonyms: entry of viral genome into host nucleus via cellular importin transport through the nuclear pore complex
Parent terms: is a viral penetration into host nucleus
Aspect: biological process
Evidence codes: IEA electronic annotation

Genes annotated directly (1):
- KPNA2 (karyopherin subunit alpha 2): involved in, IEA
